Matrix Metalloproteinases
Mus musculus, miEAA, miRPathDB WikiPathways mature

microRNAs (2):
- mmu-miR-19a-3p
- mmu-miR-21a-5p
